GOBP_PHOSPHOLIPID_BIOSYNTHETIC_PROCESS
Mus musculus, MSigDB 2026.2.Mm, GO biological process

phospholipid biosynthetic process

Exact source: GO:0008654

Members (229):
Abca2, Abca8a, Abca8b, Abhd4, Abhd5, Abhd8, Acat2, Acsl3, Acsl5, Acsl6, Adgrf5, Agpat1, Agpat2, Agpat3, Agpat4, Agpat5, Ajuba, Alox15, Apoa1, Apoa2, Arv1, Atg14, Atm, Becn1, Bscl2,
Capn2, Cdipt, Cds1, Cds2, Cept1, Cers1, Cers4, Cers5, Cert1, Chka, Chkb, Chp1, Chpt1, Cln3, Crls1, Cwh43, Degs1, Degs1l, Dgka, Dgkb, Dgkd, Dgke, Dgkg, Dgkh, Dgki,
Dgkk, Dgkq, Dgkz, Dhdds, Dhrs7b, Dhrsx, Dolk, Dpm1, Dpm2, Dpm3, Efr3b, Erbb4, Etnk1, Etnk2, Fabp3, Fabp5, Far1, Fdps, Fgf7, Fig4, Fitm1, Flvcr1, Ggps1, Gm6993, Gpaa1,
Gpam, Gpat2, Gpat3, Gpat4, Gusb, Hdhd5, Hexb, Hmgcr, Hmgcs1, Htr2a, Htr2b, Htr2c, Hycc1, Hycc2, Idh1, Idi1, Idi2, Impa1, Impa2, Inpp4a, Inpp4b, Inpp5e, Inppl1, Ip6k1, Ip6k2,
Ip6k3, Isyna1, Itpka, Itpkb, Itpkc, Kat5, Kdsr, Lcat, Lclat1, Liph, Lipi, Lpcat1, Lpcat2, Lpcat3, Lpin1, Mboat1, Mboat7, Mppe1, Mtmr3, Mtmr4, Mvd, Mvk, Nr1h4, Nus1, Osbp,
Pcx, Pcyt1a, Pcyt1b, Pcyt2, Pdgfa, Pdgfb, Pemt, Pgap1, Pgap2, Pgap3, Pgap4, Pgs1, Pi4k2a, Pi4k2b, Pi4ka, Pi4kb, Piga, Pigb, Pigc, Pigf, Pigg, Pigh, Pigk, Pigl, Pigm,
Pign, Pigo, Pigp, Pigq, Pigs, Pigt, Pigu, Pigv, Pigw, Pigx, Pigyl, Pigz, Pik3c2a, Pik3c2b, Pik3c2g, Pik3c3, Pik3ca, Pik3cb, Pik3cd, Pik3cg, Pik3r1, Pik3r4, Pip4k2a, Pip4k2b, Pip4k2c,
Pip5k1a, Pip5k1b, Pip5k1c, Pip5kl1, Pisd, Pitpnc1, Pitpnm1, Pitpnm2, Pla2g4a, Pla2g4c, Pla2g5, Plaat3, Plcg2, Plch2, Pld1, Pld2, Pld6, Plscr1, Pmvk, Pnpla3, Ppard, Prkaa1, Prkaa2, Ptdss1, Ptdss2,
Ptpmt1, Ptprq, Pyurf, Rab38, Samd8, Scp2, Selenoi, Sgms1, Sgms2, Sh3glb1, Sh3yl1, Slc30a5, Smg1, Spata18, Sphk2, Sptlc1, Sptlc2, Sptssa, Srd5a3, Tamm41, Tmem150a, Tmem38b, Ttc7, Ttc7b, Ube3c,
Uvrag, Vac14, Vapa, Zranb1
